# Orbital area, lateral part

Organism: Mus musculus (genes given as human orthologs)
Source: Harmonizome dataset Allen Brain Atlas Adult Mouse Brain Tissue Gene Expression Profiles
Set type: tissue
Association: gene-tissue associations by differential expression of gene across tissues
Measurement: gene expression by in situ hybridization

High expression (532):
FLJ22184, TRPV2, ZBTB18, SLC5A8, SRA1, SEL1L, TRIM6, UBE2E1, UBQLN4, RAD52, CCL1, PON3, MEIOB, TDRD5, TRAF4, DUSP23, HMCN1, LLPH, KRT1, TFEC, TRIM23, SLC35F2, LY6G5C, NOXA1, ATP23,
ADGRL1, KRTAP15-1, FANCD2, TAS2R31, RNF126, GFRA2, ZNF770, TAS2R10, ARFGEF1, AKAP7, EVC2, SLC29A2, ECD, TMPRSS15, CYFIP2, GDF5, VMP1, TERB1, CHIT1, CALCRL, MELK, CDH10, PDSS2, SH2D4A, USP42,
SMIM7, LRRC30, TEN1, IL1RN, TATDN3, NANOS1, ATP6V1D, CFAP90, CTBS, EXOC3L4, DSC1, TNNC1, CASK, OR10S1, CLEC10A, SUSD5, TECRL, TMEM52, CATSPERZ, DPM1, RBPMS, HACD2, GPR3, CYP2C9, LAS1L,
AKAP6, TNPO2, NEIL2, CYP27B1, TMED9, TMEM202, KRT71, KAT2A, SCUBE1, PATE2, CCNYL1, TBC1D32, GOLGA4, FTMT, NPHP1, CNGA1, OR10A2, BICDL2, ZNF668, PPME1, WDR4, INAVA, RTN3, PRKAR1B, MYH3,
C8G, AFAP1L1, RAP1GDS1, OR8D4, IL5RA, ZNF416, FYRD1, PCLO, VGLL2, GBP3, DPEP2, OR7C1, LIN7B, RPL7L1, CXXC5, CDYL2, TMEM107, CWH43, UQCC4, FHOD3, PTF1A, GATA1, SELE, TMEM40, ARPP19,
CCDC175, DMXL2, ZNF648, CLEC7A, EFCC1, RAPGEF6, CIB1, BNIP3, CYTIP, CGGBP1, CIAO2A, NEUROG2, EGR4, POF1B, LRP1, PRSS27, ACVR1B, GAPDH, SGTB, OXSM, ANKRD1, CETN2, CDKN2A, TP53INP2, SPATA32,
NDUFAF8, CDKN3, SETDB2, SHISA4, ZNF646, VCPIP1, ARL16, STX11, PPP3R1, CHMP6, ADAM33, TBC1D23, ADCY2, OR10V1, MTR, HACE1, KIAA1191, ACRV1, OR56A3, TP63, CCDC73, MDH1B, MYO1G, TGM6, ERICH1,
ROCK2, TMEM14A, DEUP1, TMEM63C, IFNB1, PHF24, MYO5A, UBE2U, ZDHHC24, OR4D6, USP12, FBXO48, KCNV1, EPHB6, PIK3R5, RAB44, EHBP1, ZBTB39, HIVEP1, TMEM181, CHN1, GRM3, LRIT1, C1orf50, CENPB,
SLC17A5, TADA3, ASB12, CXCR3, DHRS4, CYBA, PURB, HNF4G, PRDM1, RECQL4, BCL2L11, SLC2A6, INTS15, SLC39A10, LIPT1, SCYL3, EVI5, UBE2E2, PPP1R21, CYB5A, VWDE, PRICKLE1, H3C15, ARL14, MTERF1,
SPPL2C, NLGN1, TRPM1, ARMCX3, OXR1, GDNF, ARRDC5, REC114, BOLL, ACTL7B, KRT36, AP3M2, FMO2, ACP3, FERD3L, AFG1L, FOXA3, TRIM60, SCAMP5, PAK5, AHR, GNGT2, HTR2A, SLITRK1, RBM44,
GNGT1, TMEM196, CSN3, ACOT4, CCDC27, NXPE4, CRY1, MYBPHL, KRT77, RAB33A, ZFYVE21, CPPED1, STMN1, GIPC1, CASP16P, ABCB4, E4F1, GPR156, SLC51B, TRIP13, TYROBP, TNFRSF8, UXS1, MYL4, OR6K2,
ZNF595, ZFAND1, C1orf185, ADRB1, SIRT4, ACAP3, GCDH, PCNX2, TTC9B, MAB21L3, HTR7, DMBX1, FRRS1L, KIAA1549L, AGBL4, PEMT, PPP1R35, CWC27, DUSP3, SDHAF3, PBK, TMC2, ASAP2, DOLPP1, LY6E,
ZBTB41, CEP57L1, TOGARAM1, DNMBP, ATR, C2orf80, ADAM15, SUPT4H1, SLC4A11, COX15, SV2B, RTP1, GHDC, COLGALT2, R3HDM2, BRSK2, ARHGAP1, ZNF597, WNT11, SIRPB1, RAPGEF1, DCAF17, PIRT, SPIC, BTBD10,
SPMIP3, TCF23, DCLRE1B, TKTL1, ALAS2, KRT80, CES5A, LYPLAL1, ERCC1, INF2, OR1L6, ZNF335, CDC42SE1, HEXD, RSPH14, NUDT19, GATA6, VPS8, NOL4L, PPEF2, ATP6V0D1, OR2T6, CCT6B, ATP6V1F, SLC22A16,
CDIPT, TLK1, ZDHHC11, EOMES, HELT, SPATA31F1, JPT1, ATP6V0E2, HIVEP3, SRMS, PTPRU, IL4I1, MADD, GUF1, PPFIA3, ITGA11, SREBF2, HTR5A, TPX2, ROBO2, DOCK3, EMC7, ZDHHC2, MRPL48, H1-3,
IFITM5, KCNK2, LIPN, TSPAN5, HILPDA, APBA2, CCDC17, RINT1, CYRIB, GEMIN6, DPP4, ART1, OTOP1, MEI4, TEPSIN, C5orf46, PUDP, PRKCB, HERC4, IRF2BPL, SSUH2, FBXO4, GIT1, PHF21B, SCN2A,
AP1S1, KLHL31, ABCA12, ABCF1, KCTD11, PIK3R1, BRK1, VAMP7, ZNF471, CTCF, RAB3D, SCAI, LRP4, TRIM17, LAPTM5, TSSK1B, KNTC1, SEC11A, PLCL2, TPD52, DUSP7, PRADC1, LDLRAD4, MARCHF6, NGEF,
CHAC2, SIM1, GPR158, CADM4, FHIP2B, ATXN3, IDO2, FGFR1OP2, DNAI1, NCAPG2, SRD5A2, COL12A1, TICAM2, FBXL2, SMYD1, GPATCH1, SCHIP1, HS3ST2, ZBTB43, MAPK11, C11orf58, MTDH, SLC13A5, DUOX1, SLC22A14,
NUDT7, C15orf40, SLFN12L, SMPX, GMEB2, KCNH7, RTN4RL2, UBTD2, TMEM50A, GNG5, TIPE1, TCP1, GRK6, KCNH3, ARV1, BRMS1, MAGI2, LTBR, LARP6, SLC22A1, KCNK4, VPS36, KCNU1, CD300LB, LOC152586,
MAGEB1, TRA2A, HOXA6, TLR2, PNPLA5, SLC9B1, TBR1, NMB, SULT2B1, TNKS2, ENTPD8, TUT4, C3orf18, POGLUT2, GABRA3, SIT1, SNX13, OR4K5, AP3S1, MICU1, EIF3C, KLF10, SH3GLB2, IL5, SPRY2,
FAT3, MBNL2, DUSP14, GTPBP2, CREG2, LPCAT4, NHLRC3, MMP21, CXorf65, CETN1, OR2V2, CIMIP4, TMEM54, AOAH, NLRP3, KLK9, HS2ST1, MBOAT2, MTERF2, DPH2, UMPS, CBL, COG3, TMEM132A, FTH1,
LY9, SLC6A14, GNB4, USP44, CPNE4, CCL21, SLC1A5

Low expression (653):
MGP, JPT2, HNF4A, PRSS42P, RBPMS2, MYADML2, PRSS58, NR2E3, RPUSD4, CYSLTR1, RPRD2, KCNJ16, PLEKHG2, LGALS2, LDLR, TSPAN6, ORC3, SSPOP, CEP70, FSHB, TMEM117, RCL1, BIK, MMP8, TYSND1,
GHR, MSX1, PDE6C, TAS2R1, CGNL1, MAVS, RIPPLY2, GABRQ, MITD1, PHF20, SHH, SUOX, NDUFS8, RASSF6, IRAG1, ZNF846, IGSF10, EFEMP2, QPRT, BPIFC, WNT2B, CBFB, SLC29A1, DTNA, SUSD3,
GEMIN5, NAT8, ZNF423, ADAMTS13, PPP1R13B, WNT16, MORC1, BLMH, P2RY14, TAAR2, F9, EPAS1, SLC43A1, ENKD1, AMER3, MDK, ASPM, ALX1, YARS1, TBC1D12, PRPF38B, POU2F1, LY75, RXRB, CCDC169-SOHLH2,
CCDC158, DMC1, COMMD8, NRXN1, LAMTOR2, SNCG, BPIFB2, VRK2, ATP5MC1, HCAR1, LTC4S, OR1N2, SUV39H2, UBN2, LFNG, MKI67, KCNA7, ITPR2, PIGP, CASQ1, VPREB3, PPOX, AUH, IDH2, TXLNG,
POU2AF3, CPED1, CFAP45, PROM2, AS3MT, OR5A1, CCDC83, LYRM9, C4orf33, ABCA13, CLDN1, SPRYD7, TAS1R1, BOC, DIP2C, TMBIM4, MPLKIP, FBLN1, GSDMD, MPP4, DNAJB13, PRORP, LGALS9B, FOXO4, NKG7,
PRODH2, HPN, NOP53, THEM4, FAM216B, IFT46, CNTFR, RPP40, SLC9A4, ELL3, COPB2, CSTB, ASTL, STX18, ACSM2A, PLCB3, ATP13A4, GPR108, BTD, ASB6, EXD1, LAX1, GNA13, EMILIN3, ITGB1BP1,
CCDC54, SPINK8, LYSMD3, TNFRSF13C, POU2AF1, CA9, POU5F1, AMPD2, CYP2C8, COL4A5, SKIDA1, NODAL, CIB3, ETS1, ZNF521, SMO, RTEL1, RNF224, DNAI7, EVPL, C4orf50, DRAM1, IMPG1, GGACT, DDX31,
EFCAB9, HOXC9, TNS2, TESPA1, TAF13, PEPD, CYP26A1, IVD, SMCO1, RCAN3, EPHX3, PPFIBP2, ADCY7, MCUR1, PLG, SPN, CDC7, NDUFV3, CFAP157, SPAST, KXD1, MROH7, RCHY1, MLANA, SPTA1,
NRM, ZNF790, SLC25A34, CLU, CYP26B1, TONSL, MAP4K4, CIAO1, STK32A, RANBP10, SPATA21, DENND2C, F3, DTX1, DDX55, LETMD1, RELA, SLC25A10, AP5S1, APCS, FBXL13, FGF13, CHDH, PPP1R10, TUBE1,
RGSL1, PLTP, PRPF40B, BLOC1S5, AGMAT, G6PC3, CACHD1, CENPU, TGFB3, DSP, SRCAP, ZNF606, ADCY10, TVP23A, HDAC1, TAS2R60, VWA1, CRISPLD2, ST8SIA4, CCDC34, ERMAP, CHCHD1, KRT27, PIWIL4, ADPGK,
LMNTD2, CCDC146, DNPEP, FBN2, CCNE2, LSG1, KAT2B, TRIM28, FZD4, TATDN2, CASTOR1, CATSPER3, GPC3, SEMA3B, OLFML1, WFIKKN1, SNX22, ARHGEF40, DPM3, SLAMF6, HTR4, SCARB1, C2CD2, FHDC1, MAGEE2,
SLC2A5, FOLR2, KANK2, SPAG6, BARX2, SFT2D2, P4HB, SCARF1, ENPP5, KANK4, ZSWIM1, REC8, FREM1, NEK1, PROX1, PPARG, PLEKHA8, TAOK2, SYCP3, NPBWR1, DAO, CREB3L1, NCR1, RHOJ, ZNF879,
OR4M1, NOXRED1, PABPC5, RSU1, ABRACL, CEP120, RHOD, CAMSAP1, LGI4, MED12, TFCP2, CLK1, ITGA9, TSHZ2, SMC1A, NUAK2, MCM3, IFT43, ZFHX3, LAP3, CWF19L2, ADAM30, CREBZF, PHGDH, TIPRL,
ODAPH, CHLSN, TSC22D4, IL1R1, DYNC2H1, BEX3, ZC2HC1B, FN1, TOP2A, ATAD2B, MR1, CYTL1, LAT, ALDH1A1, NR1H3, NXN, EXOC4, PADI6, TDO2, QTRT2, MRAP2, CFAP276, CUBN, SBK3, CIDEB,
FAM3B, SCNN1G, AAAS, ATG10, CARD19, DCXR, TAAR5, SDR16C5, CHRNA1, TIE1, FBXL18, COQ7, FOLR1, MKRN3, DDX39A, GAST, AMDHD2, ATRIP, FAM174A, SLC11A2, TRIM24, ARSJ, CD3G, SMPDL3B, ENGASE,
UBXN10, SLC24A5, NRBP1, COBLL1, ASB5, CES4A, STARD10, CLDN2, PRLR, LOC100130301, ZSWIM2, GJB6, KICS2, PLA2G7, ENTREP1, CARMIL3, SNRNP35, MMP27, TC2N, MAOB, NHS, KRT16, ECEL1, EML3, ADAMTS2,
LHX9, ENPP6, RPS7, GLO1, SPINT2, XRRA1, SLC7A5, PNCK, KLF7, IFT70B, GPHN, MTMR10, TEX11, LMO2, ATG4B, SLC19A1, MSN, LY6G5B, SLC29A4, COL1A2, EDA2R, EVA1B, NUP37, KCNA10, TMCC2,
KCTD5, ACY1, GABPB2, GJD3, NXPE2, BANF2, OR51E1, SLC18A1, PCNX3, LHX1, ANKK1, SLC9B2, SLC6A9, LAMB2, GPR75, TAT, ALKBH3, VASH2, ADRM1, TM2D3, IZUMO3, ATF3, ALDOC, TRAF5, ESYT1,
CD209, LMTK3, OR9A2, TMEM37, HOXD4, HCRTR1, RAB3IL1, EFCAB11, STAT1, SERPINF2, WWP2, DNAJB7, TMC1, SVOPL, A2M, SLC4A2, PKD2L1, STOM, PLA2G4A, CLIC6, BTF3L4, CSHL1, FAM227B, DKK1, RBM39,
ANKUB1, RING1, INMT, SLC27A3, TTLL9, HSPA14, SFXN4, KLHDC8A, XDH, CDH4, ZNHIT6, CAV1, ANLN, CALCB, ZBTB4, FSIP1, APOO, SERPING1, HIGD1A, FOXS1, YIPF3, NAGA, PAPSS2, MAP3K10, KL,
TRARG1, STAT5A, GRPEL2, MRPL9, FLNA, ZNF502, MOSMO, TMED4, TIPARP, CYP7A1, ZFX, COL1A1, VMO1, RPTN, ZNF593, WASHC4, NOC3L, H1-8, PSPC1, RIOK1, YWHAQ, GRID2IP, AAMDC, TMEM43, DGKQ,
STEAP2, CNMD, ADAMTS3, PRELP, FMO4, DLEC1, COX16, CBR1, TMEM266, DNAH10, TGFB1, LIMK1, ZBTB42, ACTRT3, NSL1, EPCIP, ZDHHC12, GNPNAT1, CFAP74, FAM228B, GNPAT, ADAMTS6, ZBTB49, IL16, ANXA1,
NKAIN4, CRAT, EVX1, PKHD1, ABAT, UCP3, PDXK, GJA1, CLEC12A, TMEM190, PLEKHF2, ZNF627, ISCA2, BMP4, NTN4, PEG10, IL1R2, GLTP, CD81, TEKT4, CCDC178, SLC7A13, TGFB2, RPN2, OFD1,
PCBP4, SNX27, GKAP1, CCDC89, RASGRP3, SOCS3, CLCA4, PGM3, CLDN9, PTGDS, SIAH3, SELL, MAMSTR, SNRPD2, SLC27A2, DBT, PLGRKT, GPR37, USPL1, HOXC4, ZNF566, CXCL13, MIF, CHD2, SLC67A1,
GALNT1, PAM16, ANXA2, ITIH2, RIDA, RPL13A, CCDC137, UBE2D2, C9orf85, SSH1, PRKRA, VAT1L, RBM38, CETN3, HEATR6, COPRS, EDEM1, AMIGO2, DNAH5, HIPK2, CRLF2, TTYH2, SCN9A, MICOS10, CCDC117,
CDS2, SPR, AVL9, CCT8L2, IFT70A, FNTA, ELK4, KPTN, OSR1, ARMH1, MTERF3, GABRA2, HIGD1C, PTCRA, ARL4C, WWTR1, EGFL8, MRPS22, CCDC82, POLM, MSH5, GAS1, CRYGB, RET, SSC5D,
MRGPRX3, ETNPPL, PDIK1L
